# GO0014068 positive regulation of phosphatidylinositol 3 kinase cascade

Organism: Homo sapiens
Source: miEAA, miRWalk GO mature

microRNAs (66):
hsa-miR-1-3p, hsa-miR-125b-5p, hsa-miR-24-3p, hsa-miR-140-5p, hsa-miR-22-3p, hsa-miR-16-5p, hsa-miR-215-5p, hsa-miR-125a-5p, hsa-miR-331-3p, hsa-miR-7-5p, hsa-miR-222-3p, hsa-miR-101-3p, hsa-miR-375-3p, hsa-miR-92a-3p, hsa-miR-181a-5p, hsa-miR-19b-1-5p, hsa-miR-335-5p, hsa-miR-146b-5p, hsa-miR-192-5p, hsa-miR-186-5p, hsa-miR-9-5p, hsa-miR-126-3p, hsa-miR-181c-5p, hsa-miR-98-5p, hsa-miR-296-3p,
hsa-miR-26b-5p, hsa-miR-138-5p, hsa-miR-133b, hsa-miR-224-5p, hsa-miR-141-3p, hsa-miR-424-5p, hsa-miR-214-3p, hsa-miR-146b-3p, hsa-miR-27a-3p, hsa-miR-135a-5p, hsa-miR-21-5p, hsa-miR-590-3p, hsa-miR-155-5p, hsa-miR-199a-5p, hsa-miR-30b-5p, hsa-miR-205-5p, hsa-miR-877-3p, hsa-miR-150-5p, hsa-miR-128-3p, hsa-miR-25-3p, hsa-miR-34a-5p, hsa-miR-100-5p, hsa-miR-181b-5p, hsa-miR-744-5p, hsa-miR-200c-3p,
hsa-miR-124-3p, hsa-miR-200b-3p, hsa-miR-484, hsa-let-7c-5p, hsa-miR-30c-5p, hsa-let-7d-5p, hsa-miR-30a-5p, hsa-let-7a-5p, hsa-miR-145-5p, hsa-miR-17-5p, hsa-miR-195-5p, hsa-let-7e-5p, hsa-miR-10a-5p, hsa-miR-221-3p, hsa-let-7b-5p, hsa-miR-193a-3p
